Disease: antiphospholipid syndrome
Species: Homo sapiens
Database: Rat Genome Database disease ontology annotations
Description: An autoimmune disease that is characterized by recurrent venous or arterial thrombosis and/or fetal losses associated with characteristic elevated levels of antibodies directed against membrane anionic phospholipids (anticardiolipin).
Identifier: DOID:2988
Synonyms: Anti Phospholipid Antibody Syndrome; Antiphospholipid Antibody Syndrome; antiphospholipid antibody syndromes; anti phospholipid syndrome; APS; Hughes syndrome
Parent terms: is a autoimmune disease of cardiovascular system; is a syndrome
Evidence codes: EXP inferred from experiment; IAGP association of genotype and phenotype; IDA direct assay; IEP expression pattern; ISO sequence orthology; TAS traceable author statement

Genes annotated directly (15):
- APOH (apolipoprotein H): IDA PMID:24642748; TAS PMID:15507263
- CCL5 (C-C motif chemokine ligand 5): IEP PMID:26283469
- CD4 (CD4 molecule): treatment, ISO PMID:7914411
- CD40LG (CD40 ligand): IDA PMID:16188945
- CRP (C-reactive protein): IDA PMID:17014014
- HLA-DQA1 (major histocompatibility complex, class II, DQ alpha 1): IAGP PMID:11157139
- HLA-DQB1 (major histocompatibility complex, class II, DQ beta 1): IAGP PMID:11157139
- HLA-DRB1 (major histocompatibility complex, class II, DR beta 1): IAGP PMID:11157139
- PF4 (platelet factor 4): IEP PMID:26283469
- PF4V1 (platelet factor 4 variant 1): severity, IEP PMID:26283469
- PLAT (plasminogen activator, tissue type): IDA PMID:16320350
- PPARG (peroxisome proliferator activated receptor gamma): EXP from CTD PMID:28182703
- PPBP (pro-platelet basic protein): IEP PMID:26283469
- PROC (protein C, inactivator of coagulation factors Va and VIIIa): IDA PMID:25196808
- RASGRP1 (RAS guanyl releasing protein 1): IAGP from ClinVar PMID:25741868
